Organism: Candida tropicalis MYA-3404
Source: Gene Ontology annotations
Aspect: biological process
Evidence codes: IEA electronic annotation

Genes annotated directly (1):
- CTRG_03903 (deoxycytidyl transferase): acts upstream of or within, IEA

GO term: error-prone translesion synthesis
The conversion of DNA-damage induced single-stranded gaps into large molecular weight DNA after replication by using a specialized DNA polymerase or replication complex to insert a defined nucleotide across the lesion. This process does not remove the replication-blocking lesions and causes an increase in the endogenous mutation level. For example, in E. coli, a low fidelity DNA polymerase, pol V, copies lesions that block replication fork progress. This produces mutations specifically targeted to DNA template damage sites, but it can also produce mutations at undamaged sites.
Identifier: GO:0042276
Synonyms: mutagenic PRR
Parent terms: is a translesion synthesis
